Organism: Homo sapiens
Source: CellMarker 2.0
Tissue: Ovarian cortex
Condition: normal

Marker genes (2):
- DDX4 (DEAD-box helicase 4): experiment (PMID 29078734)
- IFITM3 (interferon induced transmembrane protein 3): experiment (PMID 29078734)

Cell type: Germline stem cell, Ovarian cortex
Cell Ontology: CL:0000034
Papers: Ovarian Cancer Stem Cells: Unraveling a Germline Connection. Stem cells and development 2017 (PMID 29078734)
